HOXB6 (homeobox B6)
Homo sapiens, ChEA3 tissue library, prostate

Content: genes co-expressed with the factor in samples of this tissue

Co-expressed genes (300):
HOXB5, HOXB3, HOXB9, RP11-100G15.7, LLNLR-271C9.1, MYEOV, MGAT5B, KRT86, STX1A, MSMP, FRMD5, CUEDC1, ABCC3, RGP1, PLAU, PTTG1IP, AGRN, FIBCD1, DRAXINP1, RP11-272G22.2, OPN3, MAMLD1, MUC5B, PDGFB, FER1L4,
ANOS1, MST1R, ZFYVE1, GPR39, SFXN3, APP, SLC26A6, MANSC4, ITGA3, UNC13D, KCNJ5-AS1, GALNT6, TLE2, INAVA, BMP1, CCDC9B, STRA6, PAEP, KRT75, CTB-60B18.15, DKK1, GBA2, PSORS1C2, MICALL2, SNX8,
ROS1, FMNL1, SGCE, OSCAR, ADGRE5, NAGS, ANO1, OPRL1, PSEN1, LOXL2, TYK2, MELTF, STOML3, SMURF2, KRT85, APOBEC3G, PCDHA2, PXDN, RP11-435I10.3, KRT79, GPR173, TAGLN2, FGD1, BCAR3, NPEPL1,
MMP9, EFNB3, RHOF, PDE4A, DPP9, TMEM101, GSDMD, ZSWIM8, RP11-40F6.1, FNDC11, FHOD1, PODXL, CGB8, MARK2P11, EXD2, TCIRG1, TMSB4X, PNPLA6, SIPA1L1, PDXK, LOXL1, SNPH, MYH16, ZNF248, VARS2,
ADAMTS14, OSBPL7, FZD2, RGL3, SEMA3F, SLC29A1, LPIN3, IL11, RHBDF2, ARHGEF18, HGS, S100A16, KCNK5, LAMA5, GALNT2, MMP17, NUAK1, PIGC, ANKS6, RCE1, PLXNA1, PYGL, TARBP2, RGS19, CAPN2,
CTHRC1, C20orf141, GGA3, CST6, ARPC1B, CDC37P1, COL6A1, ADAM19, DCAF4, SLC39A1, PXN, DLG4, SH3KBP1, NKX2-1, PCDHA12, L3HYPDH, ATXN7L3, PGBD1, FAM9A, MOGS, MAP4K5, CTD-2319I12.3, ZGPAT, TRIM9, TNNT1,
SMOX, DNTTIP1, EXOC2, NFE2L3, PABPC1L, SAP30BP, LY6E, PPP2R3B, ITPKA, RBCK1, HOXB8, ZNF251, MGAT2, TMX1, LHX1, TMEM74B, CCNY, BARHL2, GRN, NDUFA5P12, DCBLD2, KIFC3, GRAMD1B, MTCL1, ITGB2,
ALOX5AP, GTF2H4, RPS6KA4, EPHB4, C10orf55, METTL17, BCL2L1, KIRREL2, BDNF, KIRREL1, CTD-2021A8.2, MTMR11, GUCY1B2, PKM, ANO9, ICAM1, HEPHL1, GNA12, GIPC1, TMEM139, DDX11, SLC4A2, AGPAT2, CALM1, BTF3P4,
CTB-60B18.17, FLII, RECQL5, CTSZ, TMEM86B, TGM2, PPP6R1, CHRNB1, ETV5, KCNK15, NKX2-8, MROH6, MUS81, RP11-203F10.1, SEMA7A, TRIP10, SDR42E1P4, SLC20A1, DLX4, CLDN9, ZFYVE19, COL6A2, PFN1, CDK5RAP3, CNTNAP3B,
LIMK1, PRR5L, ASAP1, RPS23P3, SCG5, SULF2, KISS1, RHOBTB2, KLK6, B4GALNT1, BHLHE41, RP11-281P11.1, LRFN4, PLEKHG5, MED15, GNAI2, EDEM2, PLIN3, TMEM256-PLSCR3, RP11-159J3.1, EIF6, SLC16A3, DCAF15, POFUT2, RPL31P11,
TRNP1, CAPS, STXBP2, ASIC1, MYL4, CPNE1, AIFM2, PNMA2, RAB15, SCRN2, SNX6, SALL4, DESI2, EPOR, AXL, KLC2, RAB34, MYRF, TOR4A, DMKN, RHPN1, RP1-186E20.1, ELFN2, SRSF5, APOBEC3C,
KRT8P18, CD63, CERCAM, UBE2Z, SLC6A6, AC009238.8, CTSA, TNFRSF12A, CCNJL, IGFBPL1, TEPSIN, TMEFF1, LLGL1, MFSD12, AC009237.17, AC009238.7, UCHL1, ARHGEF1, SUMO3, ITPA, LMNB2, RP11-44N17.1, PGS1, CC2D1A, MAF1
